Disease: Borderline lepromatous leprosy
Species: Homo sapiens
Database: DisGeNET, all sources
UMLS: C0343458
Class: Disease or Syndrome

Score below 0.1, mostly text-mined (7):
HLA-DQB1, IL2RA, ISG20, MBL2, TNF, TBX21, FOXP3
